Relations of Homo sapiens TUT1 in MSigDB transcription factor motif sets, through Pathway Commons

TUT1 has its expression controlled by CEBPG; EN1; ETV4; GABPA; GABPB2; HOXA4; MAFG; MAZ; MSX1; NFE2L1; NR1H4; POU2F1; REL; RELA; STAT5A; STAT5B; TLX2.